Lung_Dekker02_68genes
Homo sapiens, GeneSigDB

Table 1. Genes expressed by endothelial cells and their transcriptional regulation by prolonged unidirectional pulsatile flow * GenBank accession numbers for access to mRNA sequence or spotted cDNA fragment. † Ratios of the expression level in flow-exposed cultures over static cultures  as determined by microarray hybridization  are expressed as the mean of 3 independent 7-day shear-stress experiments ± SEM. ‡ Genes on the custom microarray are organized in the following categories (Cat): (A) 12 shear-stress–responsive genes identified in this study  (B) 10 established shear-stress–responsive genes 7 17 (C) 106 TNF-?–responsive genes 6 (D) prominent endothelial (-specific) genes  (E) 40 smooth muscle activation–specific genes 24 and (F) control genes for normalization purposes. The sets of TNF-?–responsive endothelial genes and activated SMC genes were identified in previous studies from our group using differential display RT-PCR (DD/RT-PCR).6 24 The recently available University of California Santa Cruz (UCSC) draft version of the human genome was used to annotate those differential display (DD) fragments that had not yet been mapped to a named gene.44

Tissue: Lung
Study organism: Human
Platform: Incyte Genomics
Source paper: PMID 12176889, Table11

Genes (62):
- ACTB (actin beta)
- ANXA2 (annexin A2)
- ANXA5 (annexin A5)
- APOL1 (apolipoprotein L1)
- APOL2 (apolipoprotein L2)
- APOL3 (apolipoprotein L3)
- APP (amyloid beta precursor protein)
- BGN (biglycan)
- CAV1 (caveolin 1)
- CCDC81 (coiled-coil domain containing 81)
- CDKN1A (cyclin dependent kinase inhibitor 1A)
- CLDN5 (claudin 5)
- CXCL8 (C-X-C motif chemokine ligand 8)
- CYP1B1 (cytochrome P450 family 1 subfamily B member 1)
- EEF1A2 (eukaryotic translation elongation factor 1 alpha 2)
- EGR1 (early growth response 1)
- EPYC (epiphycan)
- ERCC8 (ERCC excision repair 8, CSA ubiquitin ligase complex subunit)
- F2R (coagulation factor II thrombin receptor)
- F3 (coagulation factor III, tissue factor)
- FN1 (fibronectin 1)
- FTH1 (ferritin heavy chain 1)
- FTL (ferritin light chain)
- GAPDH (glyceraldehyde-3-phosphate dehydrogenase)
- GJA5 (gap junction protein alpha 5)
- GSPT1 (G1 to S phase transition 1)
- HMGN3 (high mobility group nucleosomal binding domain 3)
- IL6ST (interleukin 6 cytokine family signal transducer)
- INHBA (inhibin subunit beta A)
- INSYN2B (inhibitory synaptic factor family member 2B)
- KIF20A (kinesin family member 20A)
- KLF2 (KLF transcription factor 2)
- LGALS8 (galectin 8)
- MGP (matrix Gla protein)
- MLLT11 (MLLT11 transcription factor 7 cofactor)
- MMRN1 (multimerin 1)
- NOS3 (nitric oxide synthase 3)
- NQO1 (NAD(P)H quinone dehydrogenase 1)
- NSMCE4A (NSE4A component of SMC5/6 complex)
- OLR1 (oxidized low density lipoprotein receptor 1)
- PECAM1 (platelet and endothelial cell adhesion molecule 1)
- PFDN2 (prefoldin subunit 2)
- PROCR (protein C receptor)
- RAC3 (Rac family small GTPase 3)
- RGS5 (regulator of G protein signaling 5)
- RPL30 (ribosomal protein L30)
- RPS11 (ribosomal protein S11)
- SAT1 (spermidine/spermine N1-acetyltransferase 1)
- SDF2 (stromal cell derived factor 2)
- SERPINE1 (serpin family E member 1)
- SERPINE2 (serpin family E member 2)
- SLC7A11 (solute carrier family 7 member 11)
- SOD2 (superoxide dismutase 2)
- SRXN1 (sulfiredoxin 1)
- TFPI (tissue factor pathway inhibitor)
- THBD (thrombomodulin)
- TUBA1A (tubulin alpha 1a)
- TXNRD1 (thioredoxin reductase 1)
- VCAM1 (vascular cell adhesion molecule 1)
- VCL (vinculin)
- VWF (von Willebrand factor)
- ZNF614 (zinc finger protein 614)
